Organism: Homo sapiens
Source: ChEA3 tissue library, circulatory
Content: genes co-expressed with the factor in samples of this tissue

Co-expressed genes (300):
PLXDC2, CC2D2B, PURA, AP000705.8, C1QTNF7, CCDC171, DNM3, GRIA1, CLN5, SHC4, ARHGEF9, RP11-504P24.3, FRK, FGF13, AL354822.1, NUDT16L2P, MAGI2, GOLGA8N, ZNF670-ZNF695, KLF8, TMEM45A, WDPCP, ZNF280D, EFHC1, ZSCAN30,
XAF1, TMEM182, ZNF37A, UTS2B, NXNL2, IL5, MTND1P16, ZNF471, SSPN, TEX35, CFAP69, CARINH, INTU, ECM2, DDHD1, ORC4, ERVW-1, MTCO2P11, ATP9B, RPAP2, ATP10B, KPNA5, NOPCHAP1, PGBD2, MIPOL1,
GLIPR1L2, SCART1, KIAA1328, ANKRD20A8P, RP11-33B1.1, ZBTB37, NEDD4, TBC1D8B, BMS1P1, FTO, ZEB2, SOX5, OGN, UBN2, POU5F2, CAPS2, TTC34, TEX9, TPH2, POTEC, CCDC122, VPS13B, GOLGA8J, PUS7L, AL023806.1,
ANKRD36BP2, FSIP2, RP11-330C7.3, ZC3H11D, TMC2, TIGD1, HYDIN, CCDC148, BLOC1S6, SPATA6L, MORC4, POLR1HASP, CCDC144A, MTND1P11, CCDC125, ASB4, STK33, ASTN2, MBD5, PARP15, EYS, ZDHHC15, SPATA6, ADH4, IGFL4,
RP11-749H20.3, STK3, FAM241A, CYSLTR1, MTRFR, SFT2D2, FAM228B, ZNF480, SHISA9, LASP1NB, RP11-231N9.1, DIP2C-AS1, SRD5A1, UNC80, CSF1R, MTCYBP32, RP3-415N12.1, LECT2, SULT1C5P, WTIP, ANKLE1, LRRN3, KCNV1, HTN1, EBF1,
ZNF233, RP11-1023L17.1, TAC4, LINC02898, RP11-656G20.1, RP11-536C10.3, SHPRH, AC023271.1, DYRK2, EPPIN, EFCAB6, TMOD2, DSPP, AC069063.2, SIGLEC1, TRAPPC3L, ZNF154, SSBP2, TMEM212, LHFPL5, PRDM5, ZBTB20, SYN3, ADAMTSL3, ANO1,
RP11-124L9.2, COL28A1, FCRL5, NOTCH2NLA, PPP2R2B, ZNF37BP, MPEG1, ITGA1, S100PBP, RABGAP1L, KANSL1L, MON2, GALR1, AP3B2, FAR2P2, CYP4V2, B3GAT1, SPEF2, VNN3P, JAM2, FAM47E, GPR155, CYP4F12, CYP46A1, RCOR3,
HECTD2, SYT15, CYB5R4, UNC5C, HEYL, RP11-308D16.2, AKR1B15, XKR4, DPY19L2P2, HACD4, ABO, NRXN1, MGAT4C, ARID1B, ANKRD10, CDR1, TBL1XR1, RP11-95J11.1, ANKRD20A19P, RP5-1021I20.4, CCDC169, AC074367.1, RP11-646I6.3, SYNPO2, PHC3,
ZNF439, ZNF546, NRIP2, TET1, MYL7, SYNPO2L, APOL6, AC007000.10, MKLN1, ZNF44, SMAD2, PEAK1, NFX1, PCDHA4, PFN1P2, NBPF1, AC024560.3, ACSM2A, ZNF529, MTND4P32, TMEM229B, CYP4F11, CTD-2293H3.3, AC024067.1, DYNAP,
CD302, ASPN, ZNF736, AP002962.1, FAM180B, FBXO15, GOLGA2P5, UHRF2P1, SERPINA10, SOX6, HTN3, SETBP1, RP11-455G16.1, C4BPB, RP11-9J18.1, ZNF780B, STARD9, PGM5, CCDC30, HLA-L, PPM1A, OPHN1, CTD-2311M21.2, SPTLC3, RP11-358D17.1,
NTRK2, CDKL5, FBXO25, ARHGEF6, NF1, RANBP3L, B4GALNT2, DLG2, LNPEP, CHP2, COL15A1, XRCC2, OR2A9P, GNAL, ABCA10, DGCR5, PLCE1, ZNF264, HELB, CSRNP3, BCLAF3, DELEC1, SZT2, BAZ2B, CNTN4,
ZNF83, TAS2R13, ZNF441, ANKRD6, GOLGA2P11, GPATCH2L, GAB1, APOL4, ANKRD20A3P, ZNF445, AC073333.1, ASPA, MUC20, RP11-153M7.3, BX004987.1, WDFY2, ZNF559-ZNF177, AP000857.2, OLA1P3, OMG, RCAN2, RP11-568K15.1, WFDC1, ZNF224, CPLANE1

Transcription factor: ESR1 (estrogen receptor 1)
